congenital myopathy 9A
Homo sapiens, Alliance of Genome Resources disease annotations

A congenital myopathy that is characterized by neonatal hypotonia, poor feeding, fractures of the long bones, and respiratory insufficiency and that has material basis in homozygous mutation in the FXR1 gene on chromosome 3q28.

Identifier: DOID:0081343
Synonyms: CMYO9A; CMYP9A; congenital myopathy 9A with respiratory insufficiency and bone fractures; congenital myopathy with respiratory insufficiency and bone fractures; MYORIBF
Parent terms: is a autosomal recessive disease; is a congenital myopathy; is a respiratory failure; is a Bone Fractures
Evidence codes: IAGP association of genotype and phenotype

Associated genes (1):
- FXR1 (FMR1 autosomal homolog 1): implicated, IAGP
